autosomal dominant intellectual developmental disorder 63 with macrocephaly
Danio rerio, Alliance of Genome Resources disease annotations

An autosomal dominant intellectual developmental disorder that has material basis in heterozygous mutation in the TRIO gene on chromosome 5p15.

Identifier: DOID:0061036
Synonyms: autosomal dominant mental retardation 63 with macrocephaly; MRD63
Parent terms: is a autosomal dominant intellectual developmental disorder; is a Macrocephaly
Evidence codes: IEA electronic annotation

Associated genes (2):
- trioa (trio Rho guanine nucleotide exchange factor a): implicated via orthology, IEA based on TRIO (Hsa)
- triob (trio Rho guanine nucleotide exchange factor b): implicated via orthology, IEA based on TRIO (Hsa)
